Structure: liver (part 3 of 12)
Species: Mus musculus
Database: Alliance of Genome Resources curated wild-type expression
Identifier: EMAPA:16846
Parent terms: is a organ; part of liver and biliary system
Child terms with annotated genes: hepatic duct intrahepatic part (1); liver parenchyma (84); liver lobe (445); liver vasculature (43); biliary ductule (1)
Aspect: anatomical structure

Genes expressed here, continued:
- Chuk: (TS28, RT-PCR) PMID:19703589; (TS28, RT-PCR)
- Ciao1: (TS24, RNA in situ) PMID:15226823
- Ciao2a (cytosolic iron-sulfur assembly component 2A): (TS23, RNA in situ) PMID:21267068
- Cib1: (TS28, northern) PMID:10051332
- Cilk1: (TS28, knock-in reporter) PMID:24194600
- Cilp: (TS28, RT-PCR) PMID:21880736
- Cilp2: (TS28, RT-PCR) PMID:21880736
- Cisd1: (TS28, immunohistochemistry) PMID:17376863; (TS28, RT-PCR) PMID:17376863
- Cish: (TS28, northern) PMID:10867663; (TS20, knock-in reporter) PMID:37892192; 1 more
- Cited1: (TS19, immunohistochemistry) PMID:23308048; (TS21, immunohistochemistry) PMID:23308048; 12 more
- Cited2: (TS23, RNA in situ) PMID:21267068; (TS22, RNA in situ) PMID:14681479
- Cited4: (TS28, northern) PMID:12504852; (TS21, RNA in situ) PMID:12504852
- Ciz1: (TS28, RT-PCR) PMID:27163549; (TS28, RT-PCR) PMID:22366453; 4 more
- Ckb: (TS22, RT-PCR) PMID:16894625
- Ckmt1: (TS28, western) PMID:24587121; (TS28, RT-PCR) PMID:24587121
- Clca3a1: (TS25, RNA in situ) PMID:19210762; (TS28, RT-PCR) PMID:11483609
- Clca3a2: (TS28, RT-PCR) PMID:11483609
- Clcf1: (TS28, knock-in reporter) PMID:24194600; (TS26, RT-PCR) PMID:15683542; 1 more
- Clcn2 (chloride channel, voltage-sensitive 2): (TS23, RNA in situ) PMID:21267068
- Clcn3: (TS28, northern) PMID:7665160; (TS22, RNA in situ) PMID:7665160; 1 more
- Cldn12: (TS28, knock-in reporter) PMID:24194600
- Cldn13 (claudin 13): (TS27, RT-PCR) PMID:20844758; (TS28, knock-in reporter) PMID:24194600; 1 more
- Cldn14: (TS22, RNA in situ) PMID:12466854; (TS28, RT-PCR) PMID:12466854
- Cldn24: (TS28, RT-PCR) PMID:21276448
- Cldn25: (TS28, RT-PCR) PMID:26729464; (TS26, RT-PCR) PMID:26729464
- Cldn3 (claudin 3): (TS28, RT-PCR) PMID:21276448; (TS28, RT-PCR) PMID:20844758; 1 more
- Cldn4: (TS28, RT-PCR) PMID:40592346; (TS23, RT-PCR) PMID:40592346; 3 more
- Cldn5: (TS28, RT-PCR) PMID:14614146
- Cldn6: (TS28, RT-PCR) PMID:18213590
- Cldnd1: (TS28, RT-PCR) PMID:21276448
- Clec10a (C-type lectin domain family 10, member A): (TS28, RT-PCR) PMID:12016228
- Clec1b: (TS23, RNA in situ) PMID:21267068
- Clec2d: (TS27, RT-PCR) PMID:32023452; (TS23, RNA in situ) PMID:11278931; 7 more
- Clec3b: (TS27, northern) PMID:9705231
- Clec4d: (TS28, northern) PMID:9660840; (TS22, northern) PMID:9660840
- Clec4f: (TS21, RT-PCR) PMID:23762286; (TS19, RT-PCR) PMID:23762286; 17 more
- Clec4n: (TS28, RT-PCR) PMID:31202927
- Clec7a: (TS28, RT-PCR) PMID:31202927
- Clic6: (TS20, RT-PCR) PMID:19998061; (TS24, RT-PCR) PMID:19998061; 3 more
- Clint1: (TS23, RNA in situ) PMID:21267068
- Clip3: (TS26, western) PMID:23482493
- Clk1: (TS28, northern) PMID:9307018; (TS24, RNA in situ) PMID:15226823
- Clk2: (TS28, northern) PMID:9307018
- Clk3 (CDC-like kinase 3): (TS28, northern) PMID:9307018
- Clk4: (TS28, northern) PMID:9307018; (TS28, RT-PCR) PMID:9339371
- Clmn: (TS28, northern) PMID:11386753; (TS28, RT-PCR) PMID:11386753
- Cln5: (TS28, northern) PMID:15207259
- Cln8: (TS28, northern) PMID:15826318; (TS28, RT-PCR) PMID:15826318
- Clns1a: (TS28, northern) PMID:9073507
- Clock: (TS28, RT-PCR) PMID:35149920
- Clpb: (TS28, western) PMID:41424860; (TS24, RNA in situ) PMID:15226823
- Clpp: (TS28, northern) PMID:10754102
- Clpx: (TS28, knock-in reporter) PMID:24194600
- Clspn: (TS28, knock-in reporter) PMID:24194600
- Cltb: (TS24, RNA in situ) PMID:15226823
- Clu: (TS26, RNA in situ) PMID:8354695; (TS22, RNA in situ) PMID:8354695; 7 more
- Cluh: (TS26, RT-PCR) PMID:28188211; (TS28, western) PMID:28188211; 9 more
- Clybl: (TS22, RNA in situ) PMID:14681479
- Cmas: (TS22, RNA in situ) PMID:14681479
- Cmklr1 (chemerin chemokine-like receptor 1): (TS22, immunohistochemistry) PMID:19996735
- Cmklr2: (TS28, RT-PCR) PMID:24589776; (TS27, RT-PCR) PMID:24589776
- Cmpk1: (TS22, RNA in situ) PMID:14681479
- Cmpk2: (TS22, RNA in situ) PMID:14681479; (TS23, RNA in situ) PMID:21267068
- Cmtr1: (TS28, RT-PCR) PMID:40902840
- Cnbp: (TS19, RNA in situ) PMID:20059953; (TS19, RNA in situ) PMID:24146773; 5 more
- Cnih1: (TS22, RNA in situ) PMID:14681479
- Cnn1: (TS28, RT-PCR) PMID:22157009
- Cnnm2: (TS26, western) PMID:28033128
- Cnot1: (TS28, western) PMID:21741365; (TS28, western) PMID:30733279; 1 more
- Cnot10: (TS28, western) PMID:21741365
- Cnot2: (TS28, western) PMID:21741365; (TS28, western) PMID:30733279
- Cnot3: (TS27, western) PMID:30733279; (TS28, western) PMID:30733279; 2 more
- Cnot6: (TS28, western) PMID:21741365; (TS22, RNA in situ) PMID:14681479; 1 more
- Cnot6l: (TS28, western) PMID:30733279; (TS28, western) PMID:21741365; 1 more
- Cnot7: (TS28, western) PMID:30733279; (TS28, western) PMID:21741365
- Cnot8: (TS28, western) PMID:30733279; (TS28, western) PMID:21741365
- Cnot9: (TS28, western) PMID:21741365; (TS24, RNA in situ) PMID:15226823
- Cnppd1: (TS28, knock-in reporter) PMID:24194600
- Cnr2: (TS28, RT-PCR)
- Cntf: (TS22, RNA in situ) PMID:14681479; (TS22, RNA in situ) PMID:17953485
- Cntfr: (TS26, RT-PCR) PMID:15683542; (TS24, RT-PCR) PMID:15683542
- Coasy (Coenzyme A synthase): (TS22, RNA in situ) PMID:14681479; (TS28, northern) PMID:11980892
- Col11a1: (TS26, RT-PCR) PMID:8563024
- Col11a2: (TS28, RT-PCR) PMID:15112104; (TS28, RT-PCR) PMID:7836472
- Col15a1: (TS28, northern) PMID:9339358
- Col18a1: (TS28, RT-PCR) PMID:12466854; (TS28, knock-in reporter) PMID:24194600; 4 more
- Col1a1: (TS22, RT-PCR) PMID:15536133; (TS22, RT-PCR) PMID:8806434; 4 more
- Col2a1: (TS27, RT-PCR) PMID:33707608; (TS20, RNA in situ) PMID:41155247
- Col4a1: (TS22, immunohistochemistry) PMID:38569551; (TS20, RNA in situ) PMID:8359228; 2 more
- Col5a1: (TS26, northern) PMID:9582436
- Col6a1: (TS22, RNA in situ) PMID:14681479; (TS21, RT-PCR) PMID:8806434; 14 more
- Col6a2: (TS22, immunohistochemistry) PMID:8806434; (TS20, immunohistochemistry) PMID:8806434; 8 more
- Col6a3: (TS20, RT-PCR) PMID:8806434; (TS22, immunohistochemistry) PMID:8806434; 6 more
- Col6a4: (TS26, RNA in situ) PMID:21057832; (TS28, RT-PCR) PMID:21057832
- Col6a5: (TS28, RT-PCR) PMID:18276594
- Col6a6: (TS28, RT-PCR) PMID:18276594
- Colec10: (TS24, RT-PCR) PMID:12450124; (TS28, RT-PCR) PMID:12450124; 1 more
- Commd6: (TS28, northern) PMID:11829485
- Commd7: (TS28, northern) PMID:12801642
- Comt: (TS23, RNA in situ) PMID:21267068; (TS28, knock-in reporter) PMID:24194600; 2 more
- Comtd1: (TS22, RNA in situ) PMID:14681479
- Cop1: (TS21, western) PMID:31092598
- Copg1: (TS22, RNA in situ) PMID:14681479
- Cops2 (COP9 signalosome subunit 2): (TS22, RNA in situ) PMID:14681479; (TS28, northern) PMID:10087198; 1 more
- Cops3: (TS28, northern) PMID:12972600; (TS28, western) PMID:12972600
- Cops5 (COP9 signalosome subunit 5): (TS26, western) PMID:15183309
- Cops6: (TS24, RNA in situ) PMID:15226823
- Cops8: (TS26, western) PMID:15183309
- Coq10a: (TS24, RNA in situ) PMID:15226823
- Coq7: (TS28, northern) PMID:11585841; (TS22, RNA in situ) PMID:14681479; 1 more
- Coro1a: (TS23, RNA in situ) PMID:21267068
- Coro1b: (TS23, immunohistochemistry) PMID:23562652; (TS28, northern) PMID:9778037
- Coro1c: (TS28, northern) PMID:9778037
- Coro7: (TS28, northern) PMID:15327992; (TS28, western) PMID:15327992
- Cox15: (TS28, knock-in reporter) PMID:24194600
- Cox17: (TS28, northern) PMID:12370308
- Cox4i1: (TS23, northern) PMID:9559644; (TS26, northern) PMID:9559644; 6 more
- Cox4i2: (TS22, RNA in situ) PMID:14681479; (TS28, western) PMID:20436477
- Cox5a: (TS22, RNA in situ) PMID:14681479
- Cox5b: (TS22, RNA in situ) PMID:14681479; (TS26, western) PMID:28188211
- Cox5b-ps: (TS22, RNA in situ) PMID:14681479
- Cox6a1: (TS22, RNA in situ) PMID:14681479
- Cox6a2: (TS28, RNase protection) PMID:7592858
- Cox6b1: (TS22, RNA in situ) PMID:14681479
- Cox6c: (TS22, RNA in situ) PMID:14681479
- Cox7a2: (TS28, northern) PMID:9615220; (TS22, RNA in situ) PMID:14681479
- Cox7b: (TS22, RNA in situ) PMID:14681479
- Cox7b2: (TS28, RT-PCR) PMID:34326397
- Cox7c (cytochrome c oxidase subunit 7C): (TS22, RNA in situ) PMID:14681479; (TS28, knock-in reporter) PMID:24194600; 1 more
- Cox8a: (TS22, RNA in situ) PMID:14681479
- Cox8c: (TS28, RT-PCR) PMID:34326397
- Coxfa4: (TS22, RNA in situ) PMID:14681479; (TS23, RNA in situ) PMID:21267068
- Cp: (TS28, RT-PCR); (TS28, knock-in reporter) PMID:24194600
- Cpb2 (carboxypeptidase B2): (TS28, RT-PCR) PMID:11154109; (TS22, RNA in situ) PMID:14681479
- Cpd: (TS22, RNA in situ) PMID:14681479
- Cpe: (TS28, northern) PMID:30063439
- Cpeb4: (TS28, western) PMID:27381259
- Cpgi5563: (TS28, RT-PCR) PMID:31354981
- Cphx1: (TS27, RT-PCR) PMID:17567914
- Cpm: (TS28, RT-PCR) PMID:19200403
- Cpn1: (TS24, RNA in situ) PMID:15177117; (TS23, RNA in situ) PMID:21267068; 5 more
- Cpne5: (TS28, western) PMID:18614158
- Cpox: (TS22, RT-PCR) PMID:20508144; (TS21, RT-PCR) PMID:19210546
- Cps1: (TS23, western) PMID:29426940; (TS28, immunohistochemistry) PMID:29426940; 22 more
- Cpt1a: (TS22, RNA in situ) PMID:14681479
- Cpt2 (carnitine palmitoyltransferase 2): (TS22, RNA in situ) PMID:14681479; (TS26, western) PMID:28188211
- Cpxm1: (TS22, RNA in situ) PMID:14681479; (TS28, northern) PMID:10073577
- Cpz: (TS28, immunohistochemistry) PMID:11287206; (TS22, RNA in situ) PMID:14681479; 1 more
- Cr1l: (TS21, RT-PCR) PMID:8138038; (TS23, RT-PCR) PMID:8138038; 6 more
- Cr2: (TS23, RT-PCR) PMID:8138038; (TS20, RT-PCR) PMID:8138038; 4 more
- Crabp1: (TS28, northern) PMID:7528580
- Crabp2: (TS22, RNase protection) PMID:1334737; (TS21, northern) PMID:2166951; 1 more
- Cradd: (TS28, northern) PMID:9806843; (TS28, RT-PCR) PMID:9806843
- Crat: (TS22, RNA in situ) PMID:14681479
- Crb1: (TS22, RNA in situ) PMID:14681479; (TS28, RT-PCR) PMID:14684155
- Creb1: (TS26, western) PMID:12015964
- Creb3l1: (TS27, northern) PMID:10350641; (TS28, northern) PMID:10350641
- Creb3l3: (TS22, RT-PCR) PMID:18704925; (TS22, northern) PMID:16469704; 16 more
- Crebbp: (TS22, immunohistochemistry) PMID:10610021; (TS28, RT-PCR) PMID:22982455
- Creg1: (TS23, RNA in situ) PMID:21267068
- Creld2: (TS28, knock-in reporter) PMID:24194600
- Crem: (TS22, RT-PCR) PMID:32326334
- Crhr2: (TS28, RT-PCR) PMID:15514029
- Crip2: (TS28, western) PMID:21601656; (TS28, immunohistochemistry) PMID:21601656
- Cript: (TS28, knock-in reporter) PMID:24194600
- Cripto: (TS28, northern) PMID:7881126
- Crk: (TS27, western) PMID:7478571; (TS22, western) PMID:7478571; 2 more
- Crkl: (TS24, western) PMID:7478571; (TS27, western) PMID:7478571; 3 more
- Crlf1: (TS26, RT-PCR) PMID:15683542; (TS24, RT-PCR) PMID:15683542
- Crlf3: (TS23, RNA in situ) PMID:21267068
- Crls1: (TS22, RNA in situ) PMID:14681479
- Crot: (TS28, RT-PCR) PMID:28335007
- Crp: (TS28, RNA in situ) PMID:9030885; (TS28, RT-PCR) PMID:16469704; 1 more
- Crx: (TS28, RT-PCR) PMID:15703187
- Cry1: (TS28, RT-PCR) PMID:20352049
- Cry2: (TS22, RT-PCR) PMID:20168089
- Cryaa: (TS22, RNA in situ) PMID:12466854; (TS28, RT-PCR) PMID:12466854
- Crybg1: (TS28, northern) PMID:9716656
- Cryzl1: (TS28, RT-PCR) PMID:12466854; (TS22, RNA in situ) PMID:14681479
- Cs: (TS22, RNA in situ) PMID:17626619; (TS22, RNA in situ) PMID:14681479; 1 more
- Csad: (TS28, RT-PCR) PMID:26327310; (TS28, western) PMID:26327310
- Csde1: (TS21, RT-PCR) PMID:22058113
- Cse1l: (TS23, RNA in situ) PMID:21267068; (TS28, northern) PMID:11564884
- Csf1: (TS28, RT-PCR) PMID:20504948; (TS24, northern) PMID:8691066; 4 more
- Csf1r: (TS17, immunohistochemistry) PMID:15580571; (TS26, northern) PMID:9611252; 18 more
- Csf2: (TS22, RT-PCR) PMID:21664343; (TS28, RT-PCR) PMID:11259269; 1 more
- Csf2ra: (TS24, RNase protection) PMID:15073037; (TS20, RT-PCR) PMID:15914564; 2 more
- Csf2rb: (TS22, northern) PMID:19633199; (TS26, northern) PMID:9611252
- Csf3: (TS21, RT-PCR) PMID:8138038; (TS20, RT-PCR) PMID:21664343; 7 more
- Csf3r: (TS26, northern) PMID:9611252; (TS19, RT-PCR) PMID:9811459; 2 more
- Csgalnact1: (TS22, RNA in situ) PMID:14681479
- Csk: (TS28, knock-in reporter) PMID:24194600
- Csl: (TS22, RNA in situ) PMID:17626619; (TS22, RNA in situ) PMID:14681479
- Csnk1d: (TS28, western) PMID:19948962
- Csnk1e: (TS28, western) PMID:19948962
- Csnk2a1: (TS22, RNA in situ) PMID:14681479; (TS28, RT-PCR); 3 more
- Csnk2a2: (TS22, RNA in situ) PMID:14681479; (TS23, RNA in situ) PMID:21267068
- Csnk2b: (TS17, RNA in situ) PMID:8184654; (TS23, RNA in situ) PMID:21267068; 1 more
- Cspp1 (centrosome and spindle pole associated protein 1): (TS21, RT-PCR) PMID:17431699; (TS28, RT-PCR) PMID:17431699
- Csrnp1: (TS28, northern) PMID:17726538
- Csrnp2: (TS28, northern) PMID:17726538
- Csrnp3: (TS27, RT-PCR) PMID:18291095; (TS28, RT-PCR) PMID:17433858
- Csrp1: (TS22, RNA in situ) PMID:14681479; (TS28, northern) PMID:9815145; 1 more
- Csrp2: (TS28, northern) PMID:9815145; (TS28, northern) PMID:11748300
- Csrp3: (TS28, northern) PMID:9815145
- Cst3: (TS28, knock-in reporter) PMID:24194600
- Cstb: (TS28, RT-PCR) PMID:12466854; (TS22, RNA in situ) PMID:12466854; 1 more
- Cstf3: (TS28, northern) PMID:10568747
- Ctbp1: (TS28, northern) PMID:10567582
- Ctbp2: (TS28, northern) PMID:10567582
- Ctcf (CCCTC-binding factor): (TS26, immunohistochemistry) PMID:38951485; (TS28, RT-PCR)
- Ctdp1: (TS28, western) PMID:33408128
- Ctdsp1: (TS28, knock-in reporter) PMID:24194600
- Ctf1: (TS21, immunohistochemistry) PMID:8625793; (TS27, western) PMID:8625793; 2 more
- Cth: (TS23, western) PMID:15038791; (TS27, western) PMID:15038791; 8 more
- Ctla2a: (TS23, RNA in situ) PMID:21267068
- Ctnna1: (TS28, immunohistochemistry) PMID:8821035; (TS28, western) PMID:8821035
- Ctnnb1: (TS20, immunohistochemistry) PMID:29426940; (TS20, immunohistochemistry) PMID:22613727; 41 more
- Ctnnbip1: (TS28, knock-in reporter) PMID:24194600
- Ctnnd1: (TS26, northern) PMID:1334250; (TS28, northern) PMID:1334250
- Ctps1: (TS22, RNA in situ) PMID:14681479
- Ctps2: (TS22, RNA in situ) PMID:14681479
- Cts8: (TS28, northern) PMID:10885754
- Ctsb: (TS28, RNase protection) PMID:10600178
- Ctsc: (TS28, RT-PCR)
- Ctse: (TS23, RNA in situ) PMID:21267068
- Ctsg: (TS23, RNA in situ) PMID:21267068
- Ctsh: (TS22, western) PMID:17500053
- Ctsk: (TS28, RT-PCR) PMID:12652657; (TS28, northern) PMID:8814310
- Ctsl: (TS28, RNase protection) PMID:10600178
- Cttn: (TS22, western) PMID:19776009
- Ctxnd1: (TS28, RT-PCR) PMID:29716997
- Cul1: (TS28, western) PMID:10531039
- Cul3: (TS28, western) PMID:10500095
- Cul4a: (TS27, western) PMID:28178526; (TS27, RT-PCR) PMID:28178526; 4 more
- Cul4b: (TS27, western) PMID:28178526; (TS28, western) PMID:28178526
- Cul5: (TS28, knock-in reporter) PMID:24194600
- Cux1 (cut-like homeobox 1): (TS28, western) PMID:1363085; (TS23, western) PMID:1363085; 1 more
- Cx3cr1: (TS22, RT-PCR) PMID:29523656; (TS26, RT-PCR) PMID:29523656; 1 more
- Cxadr: (TS28, RT-PCR) PMID:21269662; (TS28, RT-PCR) PMID:27226313; 3 more
- Cxcl1: (TS22, RT-PCR) PMID:19633199; (TS22, northern) PMID:19633199
- Cxcl10: (TS22, RT-PCR) PMID:28358362; (TS28, RT-PCR) PMID:30733279; 1 more
- Cxcl12: (TS28, RT-PCR); (TS28, RT-PCR) PMID:18648536; 22 more
- Cxcl14: (TS28, RT-PCR) PMID:38338930
- Cxcl15: (TS20, immunohistochemistry) PMID:10714680
- Cxcl2: (TS21, immunohistochemistry) PMID:11444905
- Cxcr2: (TS21, immunohistochemistry) PMID:11444905; (TS20, RNase protection) PMID:10479460
- Cxcr3: (TS28, RT-PCR)
- Cxcr4: (TS20, RNase protection) PMID:10479460; (TS28, northern) PMID:16940167
- Cxcr5 (C-X-C motif chemokine receptor 5): (TS20, RNase protection) PMID:10479460
- Cyb561: (TS28, northern) PMID:9778036
- Cyb5d1: (TS28, knock-in reporter) PMID:24194600
- Cyb5d2: (TS28, RT-PCR) PMID:19968755
- Cyba: (TS26, RT-PCR) PMID:10447107; (TS22, RT-PCR) PMID:10447107; 2 more
- Cybb: (TS26, RT-PCR) PMID:10447107; (TS24, RT-PCR) PMID:10447107; 5 more
- Cyc1: (TS22, RNA in situ) PMID:14681479
- Cyfip1: (TS27, western) PMID:30687000; (TS26, western) PMID:30687000; 2 more
- Cyfip2: (TS26, RT-PCR) PMID:30687000; (TS27, RT-PCR) PMID:30687000; 2 more
- Cyp17a1: (TS28, RT-PCR) PMID:12745259; (TS28, RT-PCR) PMID:29968852
- Cyp1a1: (TS28, RT-PCR) PMID:15752708; (TS28, RT-PCR) PMID:12745259
- Cyp1a2: (TS28, RT-PCR) PMID:12745259; (TS28, RT-PCR) PMID:15752708; 1 more
- Cyp20a1: (TS28, RT-PCR) PMID:12745259
- Cyp26a1: (TS28, RNase protection) PMID:9228041; (TS28, northern) PMID:9250660; 4 more
- Cyp27a1: (TS28, RT-PCR) PMID:12745259; (TS28, RT-PCR) PMID:23747249
- Cyp2a12: (TS28, RT-PCR) PMID:12745259
- Cyp2a4: (TS28, RT-PCR) PMID:32987105; (TS28, RT-PCR) PMID:29968852; 1 more
- Cyp2a5: (TS22, RNA in situ) PMID:14681479; (TS28, RT-PCR) PMID:29968852; 1 more
- Cyp2b10: (TS28, RT-PCR) PMID:12745259; (TS28, RT-PCR) PMID:29968852; 3 more
- Cyp2b13: (TS28, RT-PCR) PMID:29968852
- Cyp2b9: (TS28, RT-PCR) PMID:29968852
- Cyp2c29 (cytochrome P450, family 2, subfamily c, polypeptide 29): (TS28, immunohistochemistry) PMID:35748067; (TS22, RNA in situ) PMID:14681479; 3 more
- Cyp2c37: (TS27, RT-PCR) PMID:35748067; (TS21, RT-PCR) PMID:35748067; 4 more
- Cyp2c38: (TS28, RT-PCR) PMID:35748067
- Cyp2c39 (cytochrome P450, family 2, subfamily c, polypeptide 39): (TS28, RT-PCR) PMID:35748067
- Cyp2c40: (TS28, RT-PCR) PMID:12745259
- Cyp2c50: (TS22, RNA in situ) PMID:14681479
- Cyp2d10: (TS22, RNA in situ) PMID:14681479
- Cyp2d22: (TS28, RT-PCR) PMID:12745259
- Cyp2d26: (TS28, RT-PCR) PMID:12745259
- Cyp2d9: (TS28, RT-PCR) PMID:12745259; (TS28, RT-PCR) PMID:29968852; 1 more
- Cyp2e1: (TS28, RT-PCR) PMID:15752708; (TS28, knock-in reporter) PMID:24194600
- Cyp2f2: (TS28, RT-PCR) PMID:12745259
- Cyp2j5 (cytochrome P450, family 2, subfamily j, polypeptide 5): (TS28, western) PMID:10364221; (TS28, RT-PCR) PMID:10364221; 2 more
- Cyp2r1: (TS18, immunohistochemistry) PMID:27904043; (TS28, RT-PCR) PMID:15752708
- Cyp2u1: (TS28, RT-PCR) PMID:15752708; (TS28, RT-PCR) PMID:29968852; 1 more
- Cyp39a1 (cytochrome P450, family 39, subfamily a, polypeptide 1): (TS28, RT-PCR) PMID:12745259
- Cyp3a11: (TS25, northern) PMID:7813478; (TS26, nuclease S1) PMID:7813478; 16 more
- Cyp3a13: (TS28, RT-PCR) PMID:12745259
- Cyp3a16: (TS22, RT-PCR) PMID:22496360; (TS24, RT-PCR) PMID:22496360; 6 more
- Cyp3a25: (TS28, RT-PCR) PMID:12745259
- Cyp3a41a: (TS28, RT-PCR) PMID:29968852
- Cyp3a44: (TS28, RT-PCR) PMID:29968852
- Cyp46a1: (TS28, RT-PCR) PMID:12745259
- Cyp4a10: (TS27, RNA in situ) PMID:11461119; (TS25, RNA in situ) PMID:11461119; 2 more
- Cyp4a12a: (TS28, RT-PCR) PMID:29968852
- Cyp4a12b (cytochrome P450, family 4, subfamily a, polypeptide 12B): (TS28, RT-PCR) PMID:29968852
- Cyp4a14 (cytochrome P450, family 4, subfamily a, polypeptide 14): (TS25, RNA in situ) PMID:11461119; (TS25, RT-PCR) PMID:22154759; 6 more
- Cyp4b1 (cytochrome P450, family 4, subfamily b, polypeptide 1): (TS28, RT-PCR) PMID:15752708; (TS28, RT-PCR) PMID:12745259
- Cyp4f13: (TS22, RNA in situ) PMID:14681479; (TS28, RT-PCR) PMID:12745259
- Cyp4f14: (TS28, RT-PCR) PMID:12745259
- Cyp51: (TS28, RT-PCR) PMID:12745259; (TS28, RT-PCR) PMID:9052933; 1 more
- Cyp7a1: (TS26, RT-PCR) PMID:26165599; (TS28, RT-PCR) PMID:23747249; 1 more
- Cyp7b1: (TS28, RT-PCR); (TS28, RT-PCR) PMID:12745259; 2 more
- Cyp8b1 (cytochrome P450, family 8, subfamily b, polypeptide 1): (TS28, RT-PCR) PMID:12745259; (TS28, RT-PCR) PMID:26222436
- Cyren: (TS28, knock-in reporter) PMID:24194600
- Cys1: (TS23, northern) PMID:11854326; (TS28, northern) PMID:11854326
- Cytl1: (TS28, RT-PCR) PMID:17644814; (TS28, RT-PCR) PMID:32736681
- Cyyr1: (TS28, RT-PCR) PMID:12466854
- D030025E07Rik: (TS28, RT-PCR) PMID:34861058
- D11Pas14: (TS28, RT-PCR) PMID:12383505
- D11Pas17: (TS28, RT-PCR) PMID:12383505
- D11Pas21: (TS28, RT-PCR) PMID:12383505
- D11Pas22: (TS28, RT-PCR) PMID:12383505
- D11Pas23: (TS28, RT-PCR) PMID:12383505
- D11Pas27: (TS28, RT-PCR) PMID:12383505
- D11Pas29: (TS28, RT-PCR) PMID:12383505
- D11Pas30: (TS28, RT-PCR) PMID:12383505
- D11Pas33: (TS28, RT-PCR) PMID:12383505
- D11Pas42: (TS28, RT-PCR) PMID:12383505
- D11Pas48: (TS28, RT-PCR) PMID:12383505
- D11Pas49: (TS28, RT-PCR) PMID:12383505
- D11Pas56: (TS28, RT-PCR) PMID:12383505
- D11Pas57: (TS28, RT-PCR) PMID:12383505
- D11Pas59: (TS28, RT-PCR) PMID:12383505
- D11Pas61: (TS28, RT-PCR) PMID:12383505
- D11Pas70: (TS28, RT-PCR) PMID:12383505
- D11Pas73: (TS28, RT-PCR) PMID:12383505
- D11Pas74: (TS28, RT-PCR) PMID:12383505
- D11Pas75: (TS28, RT-PCR) PMID:12383505
- D11Pas76: (TS28, RT-PCR) PMID:12383505
- D11Pas77: (TS28, RT-PCR) PMID:12383505
- D11Pas78: (TS28, RT-PCR) PMID:12383505
- D16Ertd472e: (TS28, RT-PCR) PMID:12466854
- D1Pas1: (TS28, knock-in reporter) PMID:24194600
- D630008O14Rik: (TS28, RT-PCR) PMID:29716997
- D630024D03Rik: (TS28, RT-PCR) PMID:29716997
- D630029K05Rik: (TS28, RT-PCR) PMID:29716997
- Daam1: (TS28, RT-PCR) PMID:26272686; (TS17, RNA in situ) PMID:15533824
- Daam2: (TS28, RT-PCR) PMID:26272686; (TS23, RNA in situ) PMID:21267068
- Dab1: (TS28, northern) PMID:9009273
- Dab2: (TS28, northern) PMID:10340473
- Dact1: (TS28, RT-PCR) PMID:24681206; (TS28, northern) PMID:16881060
- Dact2: (TS28, northern) PMID:16881060
- Dact3: (TS28, northern) PMID:16881060
- Dad1: (TS28, RNase protection) PMID:9121464; (TS28, RT-PCR); 1 more
- Dag1: (TS28, northern) PMID:9175728; (TS28, RT-PCR)
- Daglb: (TS23, RNA in situ) PMID:21267068
- Dancr: (TS28, RT-PCR) PMID:24939938; (TS20, RT-PCR) PMID:24939938
- Dap3: (TS25, RNA in situ) PMID:11017876; (TS28, northern) PMID:11017876
- Dapk1: (TS28, knock-in reporter) PMID:24194600; (TS28, northern) PMID:11485996; 2 more
- Dars1: (TS22, RNA in situ) PMID:14681479
- Dars2: (TS22, RNA in situ) PMID:14681479
- Daxx: (TS28, RT-PCR) PMID:15112104
- Dazap1: (TS22, RNA in situ) PMID:14681479; (TS28, western) PMID:11604102; 1 more
- Dazap2: (TS23, RNA in situ) PMID:21267068; (TS28, northern) PMID:14530442
- Dbn1: (TS28, knock-in reporter) PMID:24194600; (TS20, knock-in reporter) PMID:24194600
- Dbnl: (TS28, western) PMID:10637315; (TS28, northern) PMID:10637315
- Dbp: (TS28, RT-PCR) PMID:20352049
- Dbr1: (TS23, RNA in situ) PMID:21267068; (TS28, knock-in reporter) PMID:24194600
- Dbt: (TS22, RNA in situ) PMID:14681479
- Dcaf10: (TS28, knock-in reporter) PMID:24194600
- Dcaf8: (TS25, RT-PCR) PMID:28178526; (TS28, western) PMID:28178526; 3 more
- Dcc: (TS28, RT-PCR) PMID:8570174
- Dck: (TS22, RNA in situ) PMID:14681479
- Dcn: (TS23, RT-PCR) PMID:11820791; (TS17, RT-PCR) PMID:19998061; 8 more
- Dcp1a: (TS28, western) PMID:33813271
- Dcp2: (TS27, western) PMID:21070968; (TS28, western) PMID:21070968; 2 more
- Dcps: (TS28, knock-in reporter) PMID:24194600
- Dctd: (TS22, RNA in situ) PMID:14681479
- Dctn2: (TS20, knock-in reporter) PMID:24194600; (TS28, knock-in reporter) PMID:24194600
- Dcun1d1: (TS28, northern) PMID:10777668
- Ddb1: (TS19, RNA in situ) PMID:20059953; (TS27, western) PMID:28178526; 2 more
- Ddc: (TS27, RT-PCR) PMID:17967881
- Ddit3: (TS28, western) PMID:30635284; (TS22, RT-PCR) PMID:18617288; 4 more
- Ddost (dolichyl-di-phosphooligosaccharide-protein glycotransferase): (TS22, RNA in situ) PMID:14681479
- Ddrgk1 (DDRGK domain containing 1): (TS28, western) PMID:30635284; (TS24, western) PMID:30635284; 1 more
- Ddt (D-dopachrome tautomerase): (TS28, knock-in reporter) PMID:24194600
- Ddx20: (TS28, northern) PMID:10767334
- Ddx3x: (TS28, RT-PCR); (TS28, RT-PCR) PMID:16728723; 6 more
- Ddx3y: (TS28, RT-PCR) PMID:16728723; (TS28, RT-PCR) PMID:12023983; 2 more
- Ddx5: (TS22, RNA in situ) PMID:14681479
- Ddx54: (TS28, knock-in reporter) PMID:24194600
- Deaf1 (DEAF1, transcription factor): (TS24, RNA in situ) PMID:15226823
- Def8: (TS28, northern) PMID:10460589
- Degs1: (TS22, RNA in situ) PMID:14681479
- Dek: (TS19, RNA in situ) PMID:20059953
- Dennd2c: (TS23, RNA in situ) PMID:21267068
- Dennd2d: (TS28, knock-in reporter) PMID:24194600
- Depdc7: (TS28, northern) PMID:10568747
- Derl3: (TS28, northern) PMID:11422294
- Des: (TS25, immunohistochemistry) PMID:22298767; (TS21, immunohistochemistry) PMID:15536133; 4 more
- Desi2 (desumoylating isopeptidase 2): (TS28, western) PMID:23567336; (TS26, immunohistochemistry) PMID:23567336
- Dffa: (TS28, northern) PMID:10601318
- Dgat1: (TS22, RT-PCR) PMID:25602705; (TS28, RT-PCR) PMID:14668353
- Dgat2: (TS27, RT-PCR) PMID:14668353; (TS22, RNA in situ) PMID:14681479; 2 more
- Dgcr2: (TS28, RT-PCR) PMID:14614146; (TS28, RT-PCR)
- Dgcr6: (TS28, RT-PCR) PMID:14614146
- Dgcr8: (TS28, northern) PMID:12705904; (TS28, RT-PCR) PMID:14614146
- Dgkq: (TS22, RT-PCR) PMID:24079595; (TS19, immunohistochemistry) PMID:24079595; 1 more
- Dgkz: (TS22, RNA in situ) PMID:14681479
- Dglucy (D-glutamate cyclase): (TS28, RT-PCR) PMID:28266638; (TS28, western) PMID:28266638
- Dhcr24: (TS22, RT-PCR) PMID:24861183; (TS26, RT-PCR) PMID:16651660; 5 more
- Dhfr: (TS21, western) PMID:26830229; (TS22, RNA in situ) PMID:14681479; 5 more
- Dhh: (TS28, RT-PCR)
- Dhodh: (TS22, RNA in situ) PMID:14681479
- Dhrs3: (TS22, RNA in situ) PMID:14681479
- Dhx15: (TS28, RT-PCR) PMID:34654883
- Dhx29: (TS28, knock-in reporter) PMID:24194600
- Dhx30: (TS28, knock-in reporter) PMID:24194600
- Diaph1: (TS28, RT-PCR) PMID:26272686
- Diaph3: (TS28, RT-PCR) PMID:26272686
- Dicer1: (TS28, northern) PMID:11889553; (TS28, northern) PMID:15613470; 2 more
- Dido1: (TS28, northern) PMID:10393935
- Dio1: (TS26, RT-PCR) PMID:23696569; (TS27, RT-PCR) PMID:23696569; 3 more
- Dio2: (TS27, RNA in situ) PMID:26508642
- Dio3: (TS20, RT-PCR) PMID:39382697; (TS23, RT-PCR) PMID:19264764; 3 more
- Dio3os: (TS28, RT-PCR) PMID:16309881
- Dip2a: (TS22, RNA in situ) PMID:14681479; (TS28, RT-PCR) PMID:12466854; 3 more
- Dip2b: (TS28, western) PMID:32153366
- Diras2 (DIRAS family, GTP-binding RAS-like 2): (TS24, RNA in situ) PMID:15226823
- Disc1: (TS28, western) PMID:27287808; (TS22, immunohistochemistry) PMID:15381924
- Dixdc1: (TS28, western) PMID:18629627; (TS28, northern) PMID:15857680; 2 more
- Dkc1 (dyskeratosis congenita 1, dyskerin): (TS28, northern) PMID:10903840
- Dkk1: (TS23, RNA in situ) PMID:21267068; (TS22, RT-PCR) PMID:19562671; 10 more
- Dkk2: (TS28, RT-PCR) PMID:10495270; (TS20, RT-PCR) PMID:19562671; 2 more
- Dkk3: (TS26, RT-PCR) PMID:19562671; (TS20, RT-PCR) PMID:19562671; 5 more
- Dkk4: (TS22, RNA in situ) PMID:14681479; (TS23, RNA in situ) PMID:21267068
- Dlat (dihydrolipoamide S-acetyltransferase): (TS22, RNA in situ) PMID:14681479; (TS25, RT-PCR) PMID:27215380
- Dlc1: (TS28, western) PMID:20199662; (TS28, RT-PCR) PMID:20199662; 2 more
- Dld (dihydrolipoamide dehydrogenase): (TS22, RNA in situ) PMID:17626619; (TS22, RNA in situ) PMID:14681479; 1 more
- Dleu2: (TS25, RNA in situ) PMID:15188451; (TS22, RNA in situ) PMID:15188451
- Dlg1: (TS26, western) PMID:23349879; (TS28, northern) PMID:18618587
- Dlgap5: (TS28, northern) PMID:18676373; (TS21, northern) PMID:18676373; 8 more
- Dlk1: (TS24, immunohistochemistry) PMID:30888503; (TS24, immunohistochemistry) PMID:30635284; 44 more
- Dlk2: (TS24, immunohistochemistry) PMID:30888503
- Dll1: (TS20, northern) PMID:11713346; (TS20, RNA in situ) PMID:11713346; 8 more
- Dll4: (TS28, northern) PMID:10837024
- Dlst: (TS25, RT-PCR) PMID:27215380; (TS22, RNA in situ) PMID:17626619; 1 more
- Dlx2: (TS22, RNA in situ) PMID:14681479
- Dlx3: (TS22, RNA in situ) PMID:14681479
- Dlx5: (TS19, RNA in situ) PMID:20059953; (TS19, RNA in situ) PMID:24146773; 1 more
- Dmap1: (TS28, knock-in reporter) PMID:24194600
- Dmbt1: (TS28, northern) PMID:10444583
- Dmd: (TS20, RNA in situ) PMID:7987307; (TS23, RNA in situ) PMID:8589441
- Dmgdh: (TS27, RT-PCR) PMID:34702858; (TS23, RT-PCR) PMID:34702858; 4 more
- Dmpk: (TS28, RT-PCR) PMID:9158137; (TS20, RT-PCR) PMID:9158137
- Dmrt2: (TS22, RT-PCR) PMID:12609607; (TS27, RT-PCR) PMID:33707608
- Dmrt3: (TS22, RT-PCR) PMID:12609607
- Dmrta1 (doublesex and mab-3 related transcription factor like family A1): (TS22, RT-PCR) PMID:12609607
- Dmrta2: (TS22, RT-PCR) PMID:12609607
- Dmrtc1a: (TS21, RT-PCR) PMID:16488114
- Dnaaf1 (dynein, axonemal assembly factor 1): (TS28, RT-PCR) PMID:31107948
- Dnaaf2: (TS28, RT-PCR) PMID:31107948; (TS23, RNA in situ) PMID:21267068
- Dnaaf4: (TS28, RT-PCR) PMID:31107948
- Dnaaf5: (TS28, RT-PCR) PMID:31107948
- Dnaja1: (TS28, knock-in reporter) PMID:24194600
- Dnaja4: (TS23, RNA in situ) PMID:21267068
- Dnajb12 (DnaJ heat shock protein family (Hsp40) member B12): (TS28, knock-in reporter) PMID:24194600
- Dnajb3: (TS28, knock-in reporter) PMID:24194600
- Dnajc14: (TS28, knock-in reporter) PMID:24194600
- Dnajc16: (TS28, knock-in reporter) PMID:24194600; (TS22, RNA in situ) PMID:14681479
- Dnajc2: (TS28, RT-PCR)
- Dnajc24: (TS28, northern) PMID:11595173
- Dnajc28: (TS28, knock-in reporter) PMID:24194600
- Dnajc3: (TS28, RT-PCR)
- Dnajc9: (TS28, knock-in reporter) PMID:24194600
- Dnase2a: (TS21, RT-PCR) PMID:19210546; (TS28, RT-PCR) PMID:23132945; 4 more
- Dnm1: (TS23, RT-PCR) PMID:37042948; (TS25, RT-PCR) PMID:37042948
- Dnm2: (TS23, RT-PCR) PMID:37042948; (TS25, RT-PCR) PMID:37042948; 2 more
- Dnm3: (TS28, western) PMID:18985749; (TS23, RT-PCR) PMID:37042948; 1 more
- Dnm3os: (TS28, RT-PCR) PMID:20534588; (TS28, RT-PCR) PMID:29716997
- Dnmbp: (TS28, northern) PMID:12799088
- Dnmt1 (DNA methyltransferase 1): (TS22, RNA in situ) PMID:14681479; (TS28, RNA in situ) PMID:9794235
- Dnmt3a: (TS28, northern) PMID:9662389; (TS20, immunohistochemistry) PMID:15533817; 2 more
- Dnmt3b: (TS28, RT-PCR) PMID:15739230; (TS28, northern) PMID:9662389; 7 more
- Dnmt3l: (TS28, northern) PMID:12787504; (TS28, RT-PCR) PMID:11306809; 1 more
- Dnttip1: (TS28, knock-in reporter) PMID:24194600
- Dock1: (TS28, northern) PMID:18820033
- Dock5: (TS28, northern) PMID:18820033
- Dock6: (TS28, RT-PCR) PMID:21820096
- Dock7: (TS28, western) PMID:21880919
- Dok2: (TS28, western) PMID:10428862
- Dok5: (TS28, RT-PCR) PMID:19800350
- Dolpp1: (TS22, RNA in situ) PMID:14681479
- Donson: (TS28, RT-PCR) PMID:12466854; (TS22, RNA in situ) PMID:28630177; 1 more
- Dop1b: (TS28, RT-PCR) PMID:12466854
- Dpf2: (TS22, RNA in situ) PMID:14681479
- Dpf3: (TS17, RNA in situ) PMID:18765789
- Dph1: (TS26, western) PMID:14744934; (TS28, northern) PMID:11527402
- Dpm1: (TS22, RNA in situ) PMID:14681479
- Dpm3: (TS28, knock-in reporter) PMID:24194600
- Dpp4: (TS26, immunohistochemistry) PMID:22497843; (TS28, immunohistochemistry) PMID:29624127
- Dpp8: (TS25, RNA in situ) PMID:19581630
